GO term: glucosamine 6-phosphate N-acetyltransferase activity
Species: Canis lupus familiaris
Database: Gene Ontology annotations
Description: Catalysis of the reaction: D-glucosamine 6-phosphate + acetyl-CoA = N-acetyl-D-glucosamine 6-phosphate + CoA + H+.
Identifier: GO:0004343
Synonyms: glucosamine-phosphate N-acetyltransferase activity
Parent terms: is a N-acetyltransferase activity
Aspect: molecular function
Evidence codes: IBA biological aspect of ancestor; IEA electronic annotation

Genes annotated directly (1):
- GNPNAT1 (glucosamine-phosphate N-acetyltransferase 1): enables, IEA; IBA
